# ahr-1 (Aryl hydrocarbon receptor protein 1)

Organism: Caenorhabditis elegans
Source: TFLink, small- and large-scale evidence

Targets (20):
- akap-17A (RRM domain-containing protein)
- atad-3 (ATPase family AAA domain-containing protein 3)
- dnj-29 (J domain-containing protein)
- ears-2 (Nondiscriminating glutamyl-tRNA synthetase EARS2, mitochondrial)
- eel-1 (HECT-type E3 ubiquitin transferase)
- emb-1 (Anaphase-promoting complex subunit emb-1)
- fld-1 (TLC domain-containing protein fld-1)
- idhg-1 (Isocitrate dehydrogenase)
- lig-4 (DNA ligase IV)
- mlcd-1 (Malonyl-CoA decarboxylase, mitochondrial)
- mrps-28 (Mitochondrial Ribosomal Protein, Small)
- mys-1 (Histone acetyltransferase Tip60 homolog)
- npp-6 (NUP160 middle TPR domain-containing protein)
- nrde-2 (Nuclear exosome regulator NRDE2)
- prp-19 (Pre-mRNA-processing factor 19)
- spd-5 (Spindle-defective protein 5)
- spe-48 (UBA domain-containing protein)
- sre-23 (Serpentine Receptor, class E (Epsilon))
- tasp-1 (TASPase homolog)
- twk-5 (Potassium channel domain-containing protein)
